# PD225869

Organism: Homo sapiens
Source: Probes & Drugs

Targets (6):
- HSP90AA1 (heat shock protein 90 alpha family class A member 1): biochemical pActivity 5.48
- KMT2A (lysine methyltransferase 2A): biochemical pActivity 4.4
- MEN1 (menin 1): biochemical pActivity 4.4
- NPC1 (NPC intracellular cholesterol transporter 1): biochemical pActivity 5.45
- RAB9A (RAB9A, member RAS oncogene family): biochemical pActivity 5.65
- RORC (RAR related orphan receptor C): biochemical pActivity 4.8
